Organism: Homo sapiens
Source: miEAA, miRPathDB GO Biological process mature

microRNAs (10):
- hsa-miR-125b-5p
- hsa-miR-127-3p
- hsa-miR-133b
- hsa-miR-138-5p
- hsa-miR-199a-5p
- hsa-miR-200a-3p
- hsa-miR-29b-3p
- hsa-miR-378b
- hsa-miR-422a
- hsa-miR-574-3p

microRNA set: exocrine system development
